microRNA set: ODC1
Species: Homo sapiens
Database: miEAA, miRTarBase mature

microRNAs (6):
hsa-miR-193b-3p, hsa-miR-15a-5p, hsa-miR-324-3p, hsa-miR-218-5p, hsa-miR-100-5p, hsa-miR-192-5p
